Organism: Mus musculus
Source: miEAA, miRTarBase mature

microRNAs (22):
mmu-miR-1192, mmu-miR-15a-5p, mmu-miR-15b-5p, mmu-miR-16-5p, mmu-miR-1906, mmu-miR-1907, mmu-miR-1928, mmu-miR-195a-5p, mmu-miR-1970, mmu-miR-221-3p, mmu-miR-222-3p, mmu-miR-301b-3p, mmu-miR-322-5p, mmu-miR-324-3p, mmu-miR-3473c, mmu-miR-495-3p, mmu-miR-497a-5p, mmu-miR-503-5p, mmu-miR-599, mmu-miR-697, mmu-miR-7b-5p, mmu-miR-9-5p

microRNA set: Tacc1
